abolished anaerobic cell population growth
Schizosaccharomyces pombe, PomBase single-locus phenotype annotations

A vegetative cell population growth phenotype in which a cell population does not grow under anaerobic conditions.

Identifier: FYPO:0005883
Synonyms: abolished anaerobic vegetative cell population growth; anaerobic cell population growth abolished
Parent terms: is a abolished vegetative cell population growth

Genes whose perturbation gives this phenotype (7):
- coq8 (protein kinase COQ8): coq8delta (deletion, cell growth assay) PMID:27005325
- gcs1 (glutamate-cysteine ligase Gcs1): gcs1delta (deletion, cell growth assay) PMID:27005325
- gsa1 (glutathione synthetase large and small subunit Gsa1): gsa1delta (deletion, cell growth assay) PMID:27005325
- hmt2 (sulfide-quinone oxidoreductase): hmt2delta (deletion, cell growth assay) PMID:27005325
- scp1 (Sre1 cleavage-activating protein Scap Scp1): scp1delta (deletion, cell growth assay) PMID:15797383
- sre1 (transcription factor Sre1): sre1delta (deletion, cell growth assay) PMID:15797383; sre1delta (deletion, cell growth assay) PMID:16537923
- trx1 (thioredoxin Trx1): trx1delta (deletion, cell growth assay) PMID:27005325
